# abnormal tibiofemoral joint morphology

Organism: Rattus norvegicus
Source: Rat Genome Database, Mammalian Phenotype annotations

any structural anomaly of the modified hinge synovial joint that joins the distal femur to the proximal tibia; it is the weight-bearing joint of the knee; the articulation occurs between the medial and lateral femoral condyles and the tibial condyles

Genes whose perturbation gives this phenotype (1):
- Arsb (arylsulfatase B): PMID:21887218

Identifier: MP:0030895
Synonyms: abnormal femoro-tibial joint morphology; abnormal femorotibial joint morphology; abnormal femuro-tibial joint morphology
Parent terms: is a abnormal knee joint morphology
